microRNA set: TRAIL-activated apoptotic signaling pathway (GO:0036462)
Species: Homo sapiens
Database: miEAA, GO Annotations indirect mature

microRNAs (216):
hsa-miR-19b-3p, hsa-miR-5088-5p, hsa-miR-4777-5p, hsa-miR-331-3p, hsa-miR-6758-5p, hsa-miR-767-5p, hsa-miR-6734-5p, hsa-miR-545-3p, hsa-miR-517-5p, hsa-miR-6856-5p, hsa-miR-29c-3p, hsa-miR-6500-3p, hsa-miR-3620-3p, hsa-miR-7-5p, hsa-let-7c-5p, hsa-miR-6499-3p, hsa-miR-6845-3p, hsa-miR-106b-5p, hsa-miR-3117-5p, hsa-miR-1289, hsa-miR-4786-5p, hsa-miR-30a-5p, hsa-miR-3064-3p, hsa-miR-302d-3p, hsa-miR-4327,
hsa-miR-5684, hsa-miR-4510, hsa-miR-485-5p, hsa-miR-6731-5p, hsa-miR-744-3p, hsa-miR-527, hsa-miR-520d-3p, hsa-miR-4722-5p, hsa-miR-4478, hsa-miR-29b-3p, hsa-miR-1225-3p, hsa-miR-4252, hsa-miR-519a-3p, hsa-miR-30b-5p, hsa-miR-8085, hsa-miR-7113-3p, hsa-miR-200a-3p, hsa-miR-302e, hsa-miR-15b-5p, hsa-miR-25-5p, hsa-miR-1226-5p, hsa-miR-6129, hsa-miR-4791, hsa-miR-186-5p, hsa-miR-5002-5p,
hsa-miR-4704-3p, hsa-miR-4793-5p, hsa-miR-98-5p, hsa-miR-6133, hsa-miR-519b-3p, hsa-miR-518a-5p, hsa-miR-3152-5p, hsa-miR-376c-3p, hsa-miR-4481, hsa-miR-30c-1-3p, hsa-let-7d-5p, hsa-miR-6769a-3p, hsa-miR-4649-3p, hsa-miR-376a-3p, hsa-miR-6778-5p, hsa-miR-362-5p, hsa-miR-93-5p, hsa-miR-92a-3p, hsa-miR-3682-5p, hsa-miR-17-5p, hsa-miR-4669, hsa-miR-4524a-3p, hsa-miR-519d-3p, hsa-miR-500b-5p, hsa-let-7a-5p,
hsa-miR-6808-5p, hsa-miR-6771-5p, hsa-let-7g-5p, hsa-miR-3614-5p, hsa-miR-665, hsa-miR-4745-5p, hsa-miR-651-5p, hsa-miR-302a-5p, hsa-miR-130a-3p, hsa-miR-30e-5p, hsa-miR-1233-5p, hsa-miR-4710, hsa-miR-182-5p, hsa-miR-106a-5p, hsa-miR-20b-5p, hsa-miR-142-5p, hsa-miR-424-5p, hsa-miR-130b-3p, hsa-miR-6730-5p, hsa-miR-376b-3p, hsa-miR-301b-3p, hsa-miR-455-3p, hsa-miR-1262, hsa-miR-6840-3p, hsa-miR-3149,
hsa-miR-6893-5p, hsa-miR-8068, hsa-miR-141-3p, hsa-miR-583, hsa-miR-6871-3p, hsa-miR-451b, hsa-miR-6878-5p, hsa-miR-3913-3p, hsa-miR-3174, hsa-miR-3126-5p, hsa-miR-296-5p, hsa-miR-526b-3p, hsa-miR-512-3p, hsa-miR-5590-3p, hsa-miR-548c-3p, hsa-miR-495-3p, hsa-miR-4319, hsa-miR-454-3p, hsa-miR-5000-5p, hsa-let-7b-5p, hsa-miR-6884-5p, hsa-miR-520b-3p, hsa-let-7e-5p, hsa-miR-34a-5p, hsa-miR-1271-5p,
hsa-miR-125a-5p, hsa-miR-569, hsa-miR-6834-5p, hsa-miR-5196-3p, hsa-miR-1827, hsa-miR-520c-3p, hsa-miR-3929, hsa-miR-20a-5p, hsa-miR-5587-3p, hsa-miR-769-3p, hsa-miR-5581-5p, hsa-miR-6127, hsa-miR-6760-5p, hsa-miR-6746-5p, hsa-miR-5688, hsa-miR-6788-5p, hsa-miR-483-3p, hsa-miR-3161, hsa-miR-4695-5p, hsa-miR-519c-3p, hsa-miR-30c-2-3p, hsa-miR-26b-5p, hsa-miR-4305, hsa-miR-6516-5p, hsa-miR-339-5p,
hsa-miR-9-5p, hsa-miR-1270, hsa-miR-128-3p, hsa-miR-1247-3p, hsa-miR-6501-5p, hsa-miR-620, hsa-miR-1-3p, hsa-miR-3201, hsa-miR-146a-5p, hsa-miR-302c-3p, hsa-miR-6130, hsa-miR-19b-1-5p, hsa-miR-19a-3p, hsa-miR-3133, hsa-miR-302b-3p, hsa-miR-29a-3p, hsa-miR-4758-5p, hsa-miR-4768-3p, hsa-miR-4701-3p, hsa-miR-302a-3p, hsa-miR-6090, hsa-miR-301a-3p, hsa-miR-4422, hsa-miR-520e-3p, hsa-miR-6749-3p,
hsa-miR-30d-5p, hsa-miR-3976, hsa-miR-6730-3p, hsa-miR-5089-5p, hsa-miR-6875-5p, hsa-miR-425-5p, hsa-miR-570-3p, hsa-miR-6835-3p, hsa-miR-607, hsa-miR-2392, hsa-miR-3605-5p, hsa-miR-4774-3p, hsa-miR-16-5p, hsa-miR-340-5p, hsa-miR-5682, hsa-miR-496, hsa-miR-6735-3p, hsa-miR-4795-5p, hsa-miR-96-5p, hsa-miR-373-3p, hsa-miR-7160-5p, hsa-miR-4297, hsa-miR-125b-5p, hsa-miR-155-5p, hsa-miR-372-3p,
hsa-miR-450b-3p, hsa-miR-7855-5p, hsa-miR-940, hsa-miR-296-3p, hsa-miR-323a-3p, hsa-miR-21-5p, hsa-miR-520a-3p, hsa-miR-4295, hsa-miR-30c-5p, hsa-miR-4715-3p, hsa-miR-183-5p, hsa-miR-4683, hsa-miR-1238-5p, hsa-miR-6736-5p, hsa-miR-3666, hsa-miR-3657
